Gene set: KCNIP4
Species: Homo sapiens
Database: Harmonizome dataset Pathway Commons Protein-Protein Interactions
Description: Kv channel interacting protein 4. This gene encodes a member of the family of voltage-gated potassium (Kv) channel-interacting proteins (KCNIPs), which belong to the recoverin branch of the EF-hand superfamily. Members of the KCNIP family are small calcium binding proteins. They all have EF-hand-like domains, and differ from each other in the N-terminus. They are integral subunit components of native Kv4 channel complexes. They may regulate A-type currents, and hence neuronal excitability, in response to changes in intracellular calcium. This protein member also interacts with presenilin. Multiple alternatively spliced transcript variants encoding distinct isoforms have been identified for this gene. [provided by RefSeq, Jul 2008] (NCBI Entrez Gene Database, 80333)
Link: http://www.ncbi.nlm.nih.gov/gene/80333
Set type: interacting protein
Association: protein-protein associations from low-throughput or high-throughput protein-protein interaction data
Measurement: association by data aggregation

Genes (6):
PSEN2 KCND2 FAM120B APP PSEN1 KCNIP2
